MIS12/MIND type complex (GO:0000444)
Homo sapiens, miEAA, GO Annotations indirect mature

microRNAs (161):
hsa-let-7b-5p, hsa-miR-10a-5p, hsa-miR-1247-3p, hsa-miR-1262, hsa-miR-1273h-5p, hsa-miR-1281, hsa-miR-1287-5p, hsa-miR-1293, hsa-miR-1295a, hsa-miR-146a-5p, hsa-miR-146b-5p, hsa-miR-149-3p, hsa-miR-150-5p, hsa-miR-15a-3p, hsa-miR-16-5p, hsa-miR-181b-2-3p, hsa-miR-181b-3p, hsa-miR-1827, hsa-miR-183-5p, hsa-miR-186-3p, hsa-miR-1910-3p, hsa-miR-192-5p, hsa-miR-193b-3p, hsa-miR-1976, hsa-miR-19a-3p,
hsa-miR-19b-3p, hsa-miR-208a-5p, hsa-miR-208b-5p, hsa-miR-215-5p, hsa-miR-2276-5p, hsa-miR-24-3p, hsa-miR-2467-3p, hsa-miR-26b-5p, hsa-miR-30b-3p, hsa-miR-30c-1-3p, hsa-miR-30c-2-3p, hsa-miR-3119, hsa-miR-3122, hsa-miR-3129-3p, hsa-miR-3135b, hsa-miR-3157-5p, hsa-miR-32-5p, hsa-miR-340-5p, hsa-miR-3612, hsa-miR-3620-3p, hsa-miR-3622a-5p, hsa-miR-363-5p, hsa-miR-3650, hsa-miR-3689a-3p, hsa-miR-3689b-3p,
hsa-miR-3689c, hsa-miR-369-3p, hsa-miR-374a-5p, hsa-miR-374b-5p, hsa-miR-374c-5p, hsa-miR-377-5p, hsa-miR-378j, hsa-miR-382-5p, hsa-miR-383-3p, hsa-miR-3913-5p, hsa-miR-3927-5p, hsa-miR-3934-5p, hsa-miR-3975, hsa-miR-410-3p, hsa-miR-421, hsa-miR-4257, hsa-miR-4259, hsa-miR-4269, hsa-miR-4279, hsa-miR-4284, hsa-miR-4290, hsa-miR-4327, hsa-miR-4420, hsa-miR-4434, hsa-miR-4483,
hsa-miR-4485-5p, hsa-miR-4497, hsa-miR-450a-1-3p, hsa-miR-4516, hsa-miR-4531, hsa-miR-4537, hsa-miR-455-3p, hsa-miR-455-5p, hsa-miR-4645-5p, hsa-miR-4667-3p, hsa-miR-4670-3p, hsa-miR-4673, hsa-miR-4687-5p, hsa-miR-4698, hsa-miR-4701-3p, hsa-miR-4717-5p, hsa-miR-4722-3p, hsa-miR-4722-5p, hsa-miR-4728-5p, hsa-miR-4735-5p, hsa-miR-4755-3p, hsa-miR-4763-5p, hsa-miR-4768-3p, hsa-miR-4775, hsa-miR-4790-3p,
hsa-miR-495-5p, hsa-miR-498-5p, hsa-miR-5186, hsa-miR-5197-5p, hsa-miR-552-3p, hsa-miR-5571-5p, hsa-miR-5583-5p, hsa-miR-564, hsa-miR-5683, hsa-miR-5690, hsa-miR-5692b, hsa-miR-5692c, hsa-miR-5703, hsa-miR-5704, hsa-miR-590-3p, hsa-miR-605-5p, hsa-miR-6086, hsa-miR-642a-5p, hsa-miR-6499-3p, hsa-miR-650, hsa-miR-6504-3p, hsa-miR-6511a-5p, hsa-miR-6513-5p, hsa-miR-6516-5p, hsa-miR-653-3p,
hsa-miR-655-3p, hsa-miR-6715b-5p, hsa-miR-6727-3p, hsa-miR-6736-5p, hsa-miR-6741-5p, hsa-miR-6745, hsa-miR-6746-5p, hsa-miR-6747-3p, hsa-miR-6756-5p, hsa-miR-6766-5p, hsa-miR-6771-5p, hsa-miR-6778-3p, hsa-miR-6779-5p, hsa-miR-6780a-5p, hsa-miR-6784-3p, hsa-miR-6785-5p, hsa-miR-6788-5p, hsa-miR-6799-5p, hsa-miR-6807-5p, hsa-miR-6808-5p, hsa-miR-6839-5p, hsa-miR-6862-3p, hsa-miR-6865-3p, hsa-miR-6883-5p, hsa-miR-6892-3p,
hsa-miR-6893-5p, hsa-miR-7-1-3p, hsa-miR-7-2-3p, hsa-miR-7106-5p, hsa-miR-7151-3p, hsa-miR-7153-5p, hsa-miR-7977, hsa-miR-8055, hsa-miR-887-5p, hsa-miR-940, hsa-miR-944
